Organism: Mus musculus
Source: Alliance of Genome Resources disease annotations
Evidence codes: IEA electronic annotation; TAS traceable author statement

Associated genes (1):
- Cx3cr1 (C-X3-C motif chemokine receptor 1): implicated, TAS (Cx3cr1<tm1Zm>) PMID:17909628 | implicated via orthology, IEA based on CX3CR1 (Hsa)

Disease: age related macular degeneration 12
An age related macular degeneration conferred by mutation in the CX3CR1 gene on chromosome 3p22.
Identifier: DOID:0110024
Synonyms: ARMD12
Parent terms: is a age related macular degeneration
